GO term: respiratory chain complex II (succinate dehydrogenase)
Species: Candida albicans SC5314
Database: Gene Ontology annotations
Description: A part of the respiratory chain, containing the four polypeptide subunits of succinate dehydrogenase, flavin-adenine dinucleotide and iron-sulfur. Catalyzes the oxidation of succinate by ubiquinone. Connects the TCA cycle with the respiratory chain.
Identifier: GO:0045273
Parent terms: is a membrane protein complex; is a respiratory chain complex; is a oxidoreductase complex
Aspect: cellular component
Evidence codes: IBA biological aspect of ancestor

Genes annotated directly: part of, IBA (5):
- CAALFM_C103940WA (succinate dehydrogenase membrane anchor subunit)
- SDH12 (Sdh12p)
- SDH4 (Sdh4p)
- SDH1 (succinate dehydrogenase flavoprotein subunit)
- CAALFM_C201690WA (succinate dehydrogenase cytochrome b subunit SDH3)
